Transcription factor: Stat4 (signal transducer and activator of transcription 4)
Species: Mus musculus
Database: TransmiR v3, ChIP-seq

Level 1: binding at a predicted promoter (162):
mmu-mir-101c mmu-mir-103-2 mmu-mir-106b mmu-mir-1190 mmu-mir-12180 mmu-mir-12181 mmu-mir-12185 mmu-mir-12187 mmu-mir-12191 mmu-mir-12192 mmu-mir-12196 mmu-mir-12197 mmu-mir-12201 mmu-mir-12202 mmu-mir-12205 mmu-mir-12206 mmu-mir-1249 mmu-mir-1291 mmu-mir-132 mmu-mir-135a-1 mmu-mir-138-2 mmu-mir-139 mmu-mir-142a mmu-mir-151 mmu-mir-15a
mmu-mir-15b mmu-mir-16-1 mmu-mir-16-2 mmu-mir-1668 mmu-mir-1893 mmu-mir-1902 mmu-mir-1928 mmu-mir-1932 mmu-mir-1936 mmu-mir-1942 mmu-mir-1945 mmu-mir-1946b mmu-mir-1948 mmu-mir-195a mmu-mir-1970 mmu-mir-1970c mmu-mir-199a-2 mmu-mir-212 mmu-mir-214 mmu-mir-219a-1 mmu-mir-23a mmu-mir-23b mmu-mir-24-1 mmu-mir-24-2 mmu-mir-25
mmu-mir-26a-2 mmu-mir-26b mmu-mir-27a mmu-mir-27b mmu-mir-2861 mmu-mir-28a mmu-mir-3074-2 mmu-mir-3083b mmu-mir-3088 mmu-mir-3109 mmu-mir-326 mmu-mir-335 mmu-mir-3473c mmu-mir-3473e mmu-mir-34b mmu-mir-34c mmu-mir-3572 mmu-mir-3960 mmu-mir-449a mmu-mir-449b mmu-mir-449c mmu-mir-484 mmu-mir-497a mmu-mir-497b mmu-mir-505
mmu-mir-5103 mmu-mir-5104b mmu-mir-5106 mmu-mir-5113 mmu-mir-5119 mmu-mir-5124a mmu-mir-5130 mmu-mir-5135 mmu-mir-5136 mmu-mir-546 mmu-mir-5615-1 mmu-mir-5620 mmu-mir-5626 mmu-mir-5627 mmu-mir-599 mmu-mir-6236 mmu-mir-6345 mmu-mir-6361 mmu-mir-6374 mmu-mir-6376 mmu-mir-6386 mmu-mir-6387 mmu-mir-6537 mmu-mir-6539 mmu-mir-6546
mmu-mir-6769b mmu-mir-680-1 mmu-mir-688 mmu-mir-6899 mmu-mir-6902 mmu-mir-6912 mmu-mir-692-3 mmu-mir-6924 mmu-mir-6927 mmu-mir-6928 mmu-mir-6929 mmu-mir-6936 mmu-mir-6939 mmu-mir-6945 mmu-mir-6948 mmu-mir-695 mmu-mir-6957 mmu-mir-6972 mmu-mir-6980 mmu-mir-6981 mmu-mir-700 mmu-mir-7001 mmu-mir-7006 mmu-mir-7011 mmu-mir-7012
mmu-mir-7023 mmu-mir-7031 mmu-mir-7043 mmu-mir-7044 mmu-mir-7047 mmu-mir-7059 mmu-mir-706 mmu-mir-7060 mmu-mir-7062 mmu-mir-7069 mmu-mir-7074 mmu-mir-7080 mmu-mir-7085 mmu-mir-7088 mmu-mir-7094-1 mmu-mir-7094-2 mmu-mir-7216 mmu-mir-7226 mmu-mir-7227 mmu-mir-7235 mmu-mir-762 mmu-mir-7653 mmu-mir-7657 mmu-mir-7658 mmu-mir-7671
mmu-mir-7681 mmu-mir-8096 mmu-mir-8099-1 mmu-mir-8102 mmu-mir-8105 mmu-mir-8113 mmu-mir-8115 mmu-mir-8120 mmu-mir-875 mmu-mir-92b mmu-mir-93 mmu-mir-9768

Level 2: binding at a promoter supported by high-throughput data (235):
mmu-let-7f-2, mmu-let-7g, mmu-mir-103-1, mmu-mir-10a, mmu-mir-1192, mmu-mir-1306, mmu-mir-146b, mmu-mir-147, mmu-mir-150, mmu-mir-155, mmu-mir-1839, mmu-mir-1843a, mmu-mir-185, mmu-mir-186, mmu-mir-1894, mmu-mir-1898, mmu-mir-1907, mmu-mir-191, mmu-mir-1927, mmu-mir-1929, mmu-mir-1930, mmu-mir-1931, mmu-mir-1938, mmu-mir-1947, mmu-mir-1950,
mmu-mir-1951, mmu-mir-1956, mmu-mir-1957a, mmu-mir-1958, mmu-mir-1960, mmu-mir-1962, mmu-mir-1964, mmu-mir-1967, mmu-mir-1981, mmu-mir-1982, mmu-mir-207, mmu-mir-219b, mmu-mir-21a, mmu-mir-22, mmu-mir-29a, mmu-mir-29b-1, mmu-mir-29b-2, mmu-mir-29c, mmu-mir-3061, mmu-mir-3064, mmu-mir-3066, mmu-mir-3068, mmu-mir-3069, mmu-mir-3075, mmu-mir-3076,
mmu-mir-3077, mmu-mir-3081, mmu-mir-3082, mmu-mir-3084-1, mmu-mir-3084-2, mmu-mir-3087, mmu-mir-3091, mmu-mir-3094, mmu-mir-3098, mmu-mir-30c-1, mmu-mir-30d, mmu-mir-30e, mmu-mir-3101, mmu-mir-3112, mmu-mir-3113, mmu-mir-320, mmu-mir-324, mmu-mir-331, mmu-mir-339, mmu-mir-342, mmu-mir-343, mmu-mir-3473d, mmu-mir-3473f, mmu-mir-3473g, mmu-mir-3535,
mmu-mir-3618, mmu-mir-374b, mmu-mir-421, mmu-mir-423, mmu-mir-425, mmu-mir-466q, mmu-mir-491, mmu-mir-5116, mmu-mir-5121, mmu-mir-5122, mmu-mir-5123, mmu-mir-5125, mmu-mir-5131, mmu-mir-5618, mmu-mir-5619, mmu-mir-5621, mmu-mir-5622, mmu-mir-5624, mmu-mir-568, mmu-mir-6371, mmu-mir-6391, mmu-mir-6403, mmu-mir-6418, mmu-mir-6516, mmu-mir-652,
mmu-mir-6538, mmu-mir-6541, mmu-mir-664, mmu-mir-671, mmu-mir-6897, mmu-mir-6898, mmu-mir-6900, mmu-mir-6903, mmu-mir-6905, mmu-mir-6907, mmu-mir-6911, mmu-mir-6913, mmu-mir-6916, mmu-mir-692-1, mmu-mir-6920, mmu-mir-6921, mmu-mir-6922, mmu-mir-6925, mmu-mir-6930, mmu-mir-6931, mmu-mir-6933, mmu-mir-6942, mmu-mir-6943, mmu-mir-6946, mmu-mir-6951,
mmu-mir-6952, mmu-mir-6954, mmu-mir-6955, mmu-mir-6958, mmu-mir-6961, mmu-mir-6964, mmu-mir-6966, mmu-mir-6967-1, mmu-mir-6967-2, mmu-mir-6968, mmu-mir-697, mmu-mir-6970, mmu-mir-6971, mmu-mir-6974, mmu-mir-6975, mmu-mir-6979, mmu-mir-698, mmu-mir-6986, mmu-mir-6987, mmu-mir-6988, mmu-mir-6990, mmu-mir-6992, mmu-mir-6994, mmu-mir-6996, mmu-mir-6997,
mmu-mir-6999, mmu-mir-7002, mmu-mir-7003, mmu-mir-7015, mmu-mir-7016, mmu-mir-7019, mmu-mir-702, mmu-mir-7021, mmu-mir-7022, mmu-mir-7024, mmu-mir-7026, mmu-mir-7028, mmu-mir-7029, mmu-mir-7033, mmu-mir-7034, mmu-mir-7036a, mmu-mir-7036b, mmu-mir-7037, mmu-mir-704, mmu-mir-7041, mmu-mir-7042, mmu-mir-7045, mmu-mir-705, mmu-mir-7050, mmu-mir-7053,
mmu-mir-7054, mmu-mir-7058, mmu-mir-7061, mmu-mir-7064, mmu-mir-7065, mmu-mir-7068, mmu-mir-7070, mmu-mir-7075, mmu-mir-7077, mmu-mir-7078, mmu-mir-7081, mmu-mir-7082, mmu-mir-7086, mmu-mir-7087, mmu-mir-7089, mmu-mir-709, mmu-mir-7090, mmu-mir-7092, mmu-mir-7115, mmu-mir-719, mmu-mir-7212, mmu-mir-7219, mmu-mir-7237, mmu-mir-7238, mmu-mir-744,
mmu-mir-761, mmu-mir-7647, mmu-mir-7648, mmu-mir-7650, mmu-mir-7651, mmu-mir-7652, mmu-mir-7655, mmu-mir-7661, mmu-mir-7663, mmu-mir-7665, mmu-mir-7669, mmu-mir-7670, mmu-mir-7672, mmu-mir-7674, mmu-mir-7675, mmu-mir-7677, mmu-mir-7682, mmu-mir-7683, mmu-mir-7687, mmu-mir-7a-1, mmu-mir-8092, mmu-mir-8094, mmu-mir-8097, mmu-mir-8098, mmu-mir-8101,
mmu-mir-8104, mmu-mir-8106, mmu-mir-8107, mmu-mir-8112, mmu-mir-8118, mmu-mir-8119, mmu-mir-874, mmu-mir-877, mmu-mir-9769, mmu-mir-98
